Kinase: DCLK2 (doublecortin like kinase 2)
Organism: Homo sapiens
Source: KEA3, prePPI library
Content: binding partners predicted by PrePPI

Interacting proteins (374):
ACTN3, PRKN, BRAF, NEK11, PKM, MAST3, MAP4K2, NEK9, MAPK1, SRPK2, KSR1, MAP4K1, ALK, MARK3, CTTNBP2, CAMK1G, HUNK, TSC22D3, EPHA5, OBSCN, NRBP1, DAPK3, NTRK1, PAK4, COBL,
ARHGAP20, MAP3K13, GSK3A, ACTN1, BRCA1, MAPK12, STK11, TTBK2, MAP2K7, RPS6KA3, RPS6KB2, JAK3, PRKD2, NEK4, TRIB1, AKTIP, EPHA2, GIT1, NTRK2, ASB15, BTRC, MAP3K12, CSNK2A1, MAPK3, ERBB4,
BAG6, ACVR1, ANKRD34A, DCTN1, LMTK3, DYRK3, DDX3X, PRKACG, MAPK11, CDK2, GSK3B, IRAK1, TTBK1, PHKG1, PPP1R27, PKMYT1, SQSTM1, MAST4, YWHAB, OXSR1, CCNB1, PHACTR3, ACTN4, PAK1, JAK2,
CCND3, PHKG2, FGFR1, MAP4K5, ROR1, ACTN2, SIK1, GRK5, STAT1, PTK2B, PRKCZ, LATS2, PXK, SPEG, PRKCB, RPS6KA1, LIMK1, SMAD3, PRKCD, BUB1B, MARK2, PNCK, JAK1, GUCY2F, CSNK1G3,
PRKACB, PRKD3, SNCA, PPFIA2, RGS9BP, CAMKV, DMPK, CDC42BPA, ERBB3, CDKL2, MAP3K5, MAP3K7, DAPK2, MAPK6, CDKN2A, CDK13, KALRN, TSSK2, CPNE7, PAK3, PRKAA1, PKN1, EPHA3, CDK1, USP2,
MAST2, CCND1, MAPK14, ESR1, EPHB3, GRK4, SOCS3, PPP1R12B, SMPD3, MADD, PLK1, CDK6, DIPK1B, WNK2, ULK4, PPP1R12C, KIDINS220, AMHR2, PDIK1L, SUMO2, CSNK2A3, PDGFRB, CAMK2G, EGFR, KIT,
PRKX, PRKG1, PEAK1, NEK3, IGF1R, MAPK15, MAPK8IP3, TAOK1, TRIM28, TAOK2, CAMKK2, CDKL4, MAP3K3, HIPK4, CSNK1G1, PSMD4, NIM1K, ACVR2B, MAST1, RIPK3, TLK2, MATK, EPHA7, ILK, TRIO,
PTPN11, MINK1, SCYL1, MAPRE2, FSD2, IKBKE, PRKACA, NOTCH4, MAP3K21, PAK2, TRIB3, LCK, NEK5, PSMD3, GNAS, KRAS, ENO1, CCNE1, PRKAR2B, PSKH1, RPS6KA5, RIOK3, MAP3K20, PPARGC1A, CSNK1D,
YWHAG, CDK14, ITK, TLK1, BRSK1, MOS, HSPA4, CAMK1D, NUAK2, MAP3K2, PRKAA2, YWHAQ, BRSK2, MYL10, MAP3K8, PDPK2P, CAMK1, TSSK6, DIPK2A, TNKS, GNAO1, APP, ZEB2, DIPK1A, PSKH2,
MAP2K3, PPFIA4, FYN, PKN3, MAPK4, DCLK2, ACVR1C, PTK2, RPS6KC1, ESYT2, ATP1B1, BMX, PDPK1, LMNA, BTK, HIPK1, RAF1, HSP90AB1, MAPRE1, NUAK1, WEE2, ABL2, LYN, GRK1, SNRK,
AURKA, ELAVL1, ANKRD65, HSP90AA1, DYRK1A, CSNK1E, RET, CAMK2A, MUSK, EPHA6, TSSK1B, EPHA10, MAK, ABL1, NPR1, PLS3, ERN1, TGFBR1, FGFR2, MAPK8, CSNK1G2, CAMKK1, RPS6KA4, ROCK1, RPS6KA6,
PLK3, YWHAE, MAP3K10, SOCS1, YES1, LIMK2, MIDN, NEK7, INSRR, STK25, DCLK1, NEK8, ULK2, TSSK3, CIT, TRIB2, CDK5R1, BMPR1B, MAPKAPK2, SCYL3, PRKCA, MAP3K4, PIM3, MYLK3, CSNK1A1,
PTCH1, GRK7, EPHA8, ERN2, CDKL1, SIK3, AAK1, PRKCI, PRKG2, CALML3, INSR, PLK5, EPHA4, ARHGAP23, NRBP2, EP300, EPHB2, CCNA2, DYRK1B, ZAP70, TESK1, NEK6, PRKD1, DAPK1, PWWP2B,
NEK10, PRKY, MAP2K1, MAPKAPK5, CHEK1, EFCAB6, PBK, RPS6KB1, MAP2K2, STK3, RPS6KA2, MAP3K19, HIPK3, CAMK2D, TRIM71, YWHAZ, SCYL2, ATM, CAMK2B, EPN3, PRKCQ, PPFIA3, CDK9, CDC42BPB, MAPRE3,
SFN, PRKCG, GNAZ, CAMK4, TRA2A, BMPR2, SHC1, CSNK1A1L, STK4, GRK2, IRAK4, STK40, TNK2, PRKCE, STK32C, STK32B, MARK4, PRKAR2A, ARHGAP32, SRC, MYLK, AKT3, AKT1, PRKAR1B
